Hematopoietic Stem cell - Spleen
Homo sapiens, Enrichr library HuBMAP ASCTplusB augmented 2022

Set type: marker genes of a cell type
Resource: https://hubmapconsortium.github.io/ccf-asct-reporter/

Genes (109):
- ABCB4 (ATP binding cassette subfamily B member 4)
- AC255361.1
- ADGRB3 (adhesion G protein-coupled receptor B3)
- AP1S2 (adaptor related protein complex 1 subunit sigma 2)
- AQP1 (aquaporin 1 (Colton blood group))
- ARAP2 (ArfGAP with RhoGAP domain, ankyrin repeat and PH domain 2)
- ARL4C (ARF like GTPase 4C)
- ASTN1 (astrotactin 1)
- BIRC2 (baculoviral IAP repeat containing 2)
- BIRC3 (baculoviral IAP repeat containing 3)
- BMAL2 (basic helix-loop-helix ARNT like 2)
- CAP1 (cyclase associated actin cytoskeleton regulatory protein 1)
- CCDC3 (coiled-coil domain containing 3)
- CD19 (CD19 molecule)
- CD22 (CD22 molecule)
- CD24 (CD24 molecule)
- CD34 (CD34 molecule)
- CD38 (CD38 molecule)
- CD79A (CD79a molecule)
- CDK14 (cyclin dependent kinase 14)
- CH17-60O17.5
- CHAF1A (chromatin assembly factor 1 subunit A)
- CHD1 (chromodomain helicase DNA binding protein 1)
- CHEK1 (checkpoint kinase 1)
- CLEC14A (C-type lectin domain containing 14A)
- CLEC17A (C-type lectin domain containing 17A)
- CPA3 (carboxypeptidase A3)
- CR2 (complement C3d receptor 2)
- DENND5B (DENN domain containing 5B)
- DIRAS1 (DIRAS family GTPase 1)
- FCER2 (Fc epsilon receptor II)
- FCRL1 (Fc receptor like 1)
- FCRL2 (Fc receptor like 2)
- FCRLA (Fc receptor like A)
- HDC (histidine decarboxylase)
- HOXA4 (homeobox A4)
- HPGDS (hematopoietic prostaglandin D synthase)
- HPS5 (HPS5 biogenesis of lysosomal organelles complex 2 subunit 2)
- HTRA3 (HtrA serine peptidase 3)
- IGHD (immunoglobulin heavy constant delta)
- IGHV1-69-2 (immunoglobulin heavy variable 1-69-2)
- IGHV3-33 (immunoglobulin heavy variable 3-33)
- IGHV4-39 (immunoglobulin heavy variable 4-39)
- IGHV5-51 (immunoglobulin heavy variable 5-51)
- IGHV6-1 (immunoglobulin heavy variable 6-1)
- IGKV2-30 (immunoglobulin kappa variable 2-30)
- IGLC2 (immunoglobulin lambda constant 2)
- IGLC3 (immunoglobulin lambda constant 3 (Kern-Oz+ marker))
- IGLL1 (immunoglobulin lambda like polypeptide 1)
- IGLL5 (immunoglobulin lambda like polypeptide 5)
- IGLV1-40 (immunoglobulin lambda variable 1-40)
- IGLV1-44 (immunoglobulin lambda variable 1-44)
- IGLV1-47 (immunoglobulin lambda variable 1-47)
- IGLV1-51 (immunoglobulin lambda variable 1-51)
- IGLV2-11 (immunoglobulin lambda variable 2-11)
- IGLV2-8 (immunoglobulin lambda variable 2-8)
- IGLV3-1 (immunoglobulin lambda variable 3-1)
- IGLV3-19 (immunoglobulin lambda variable 3-19)
- IGLV3-25 (immunoglobulin lambda variable 3-25)
- IGLV3-27 (immunoglobulin lambda variable 3-27)
- IGLV4-60 (immunoglobulin lambda variable 4-60)
- IGLV4-69 (immunoglobulin lambda variable 4-69)
- IGLV6-57 (immunoglobulin lambda variable 6-57)
- IGLV7-43 (immunoglobulin lambda variable 7-43)
- IGLV7-46 (immunoglobulin lambda variable 7-46)
- KAZALD1 (Kazal type serine peptidase inhibitor domain 1)
- KLHL14 (kelch like family member 14)
- LCN10 (lipocalin 10)
- LCP1 (lymphocyte cytosolic protein 1)
- MS4A1 (membrane spanning 4-domains A1)
- MYCT1 (MYC target 1)
- MYO7B (myosin VIIB)
- NAMPT (nicotinamide phosphoribosyltransferase)
- NFKB1 (nuclear factor kappa B subunit 1)
- NPR1 (natriuretic peptide receptor 1)
- NREP (neuronal regeneration related protein)
- PAPOLA (poly(A) polymerase alpha)
- PFN1 (profilin 1)
- PHYHIP (phytanoyl-CoA 2-hydroxylase interacting protein)
- PIP4K2A (phosphatidylinositol-5-phosphate 4-kinase type 2 alpha)
- PNOC (prepronociceptin)
- PPTC7 (protein phosphatase targeting COQ7)
- PRAMENP (PRAME N-terminal like, pseudogene)
- PRKAR1A (protein kinase cAMP-dependent type I regulatory subunit alpha)
- PRKAR2A (protein kinase cAMP-dependent type II regulatory subunit alpha)
- PRKX (protein kinase cAMP-dependent X-linked catalytic subunit)
- PROM1 (prominin 1)
- PTPRC (protein tyrosine phosphatase receptor type C)
- PYROXD1 (pyridine nucleotide-disulphide oxidoreductase domain 1)
- RAB22A (RAB22A, member RAS oncogene family)
- RBL2 (RB transcriptional corepressor like 2)
- RBM39 (RNA binding motif protein 39)
- RFTN1 (raftlin, lipid raft linker 1)
- RNF149 (ring finger protein 149)
- SMAP2 (small ArfGAP2)
- SMC5 (structural maintenance of chromosomes 5)
- SMCHD1 (structural maintenance of chromosomes flexible hinge domain containing 1)
- SOX4 (SRY-box transcription factor 4)
- SPIB (Spi-B transcription factor)
- STK17B (serine/threonine kinase 17b)
- SULF1 (sulfatase 1)
- THY1 (Thy-1 cell surface antigen)
- TLR10 (toll like receptor 10)
- TNFRSF13B (TNF receptor superfamily member 13B)
- TP53BP2 (tumor protein p53 binding protein 2)
- TRAM1L1 (translocation associated membrane protein 1 like 1)
- USP28 (ubiquitin specific peptidase 28)
- VPREB3 (V-set pre-B cell surrogate light chain 3)
- YWHAZ (tyrosine 3-monooxygenase/tryptophan 5-monooxygenase activation protein zeta)
